Organism: Homo sapiens
Source: TransmiR v3, ChIP-seq

Level 1: binding at a predicted promoter (252):
hsa-let-7f-2, hsa-let-7i, hsa-mir-10396a, hsa-mir-10396b, hsa-mir-10397, hsa-mir-10398, hsa-mir-10399, hsa-mir-10400, hsa-mir-10401, hsa-mir-10522, hsa-mir-10523, hsa-mir-10525, hsa-mir-1179, hsa-mir-1184-1, hsa-mir-1184-2, hsa-mir-1184-3, hsa-mir-1199, hsa-mir-1205, hsa-mir-1206, hsa-mir-1207, hsa-mir-12114, hsa-mir-12115, hsa-mir-12116, hsa-mir-12121, hsa-mir-12122,
hsa-mir-12125, hsa-mir-12127, hsa-mir-12128, hsa-mir-12129, hsa-mir-12130, hsa-mir-12132, hsa-mir-12133, hsa-mir-12135, hsa-mir-12136, hsa-mir-1225, hsa-mir-1231, hsa-mir-124-1, hsa-mir-124-2, hsa-mir-1243, hsa-mir-1256, hsa-mir-126, hsa-mir-128-2, hsa-mir-1284, hsa-mir-1285-2, hsa-mir-1289-1, hsa-mir-129-2, hsa-mir-1302-10, hsa-mir-1302-2, hsa-mir-1302-3, hsa-mir-1302-9,
hsa-mir-132, hsa-mir-137, hsa-mir-139, hsa-mir-1470, hsa-mir-1538, hsa-mir-15a, hsa-mir-16-1, hsa-mir-1843, hsa-mir-185, hsa-mir-190a, hsa-mir-197, hsa-mir-1976, hsa-mir-212, hsa-mir-219a-1, hsa-mir-2355, hsa-mir-2682, hsa-mir-3124, hsa-mir-3130-2, hsa-mir-3134, hsa-mir-3166, hsa-mir-3174, hsa-mir-3180-1, hsa-mir-3180-2, hsa-mir-3180-3, hsa-mir-3180-4,
hsa-mir-3180-5, hsa-mir-3183, hsa-mir-3195, hsa-mir-3199-1, hsa-mir-3199-2, hsa-mir-320b-1, hsa-mir-335, hsa-mir-342, hsa-mir-34a, hsa-mir-3610, hsa-mir-3613, hsa-mir-3616, hsa-mir-3622a, hsa-mir-3648-1, hsa-mir-3648-2, hsa-mir-3649, hsa-mir-3650, hsa-mir-3661, hsa-mir-3664, hsa-mir-3665, hsa-mir-3678, hsa-mir-3714, hsa-mir-378i, hsa-mir-383, hsa-mir-3908,
hsa-mir-3913-1, hsa-mir-3913-2, hsa-mir-3915, hsa-mir-3919, hsa-mir-3921, hsa-mir-3927, hsa-mir-3928, hsa-mir-3939, hsa-mir-3943, hsa-mir-4304, hsa-mir-4322, hsa-mir-4442, hsa-mir-4446, hsa-mir-4464, hsa-mir-4466, hsa-mir-4473, hsa-mir-4474, hsa-mir-4476, hsa-mir-4486, hsa-mir-4488, hsa-mir-4501, hsa-mir-4508, hsa-mir-4514, hsa-mir-4520-2, hsa-mir-4530,
hsa-mir-4540, hsa-mir-4634, hsa-mir-4660, hsa-mir-4665, hsa-mir-4669, hsa-mir-4674, hsa-mir-4677, hsa-mir-4678, hsa-mir-4680, hsa-mir-4683, hsa-mir-4692, hsa-mir-4697, hsa-mir-4712, hsa-mir-4728, hsa-mir-4731, hsa-mir-4737, hsa-mir-4746, hsa-mir-4757, hsa-mir-4760, hsa-mir-4767, hsa-mir-4781, hsa-mir-4783, hsa-mir-4793, hsa-mir-4794, hsa-mir-4801,
hsa-mir-486-1, hsa-mir-5002, hsa-mir-5004, hsa-mir-504, hsa-mir-505, hsa-mir-5087, hsa-mir-5089, hsa-mir-5188, hsa-mir-548ak, hsa-mir-548av, hsa-mir-548f-2, hsa-mir-548f-3, hsa-mir-548f-5, hsa-mir-548v, hsa-mir-563, hsa-mir-568, hsa-mir-5680, hsa-mir-5684, hsa-mir-5692c-2, hsa-mir-5696, hsa-mir-5703, hsa-mir-5707, hsa-mir-5787, hsa-mir-582, hsa-mir-604,
hsa-mir-605, hsa-mir-606, hsa-mir-6077, hsa-mir-6080, hsa-mir-6083, hsa-mir-6089-1, hsa-mir-6090, hsa-mir-6129, hsa-mir-6131, hsa-mir-617, hsa-mir-618, hsa-mir-629, hsa-mir-639, hsa-mir-644a, hsa-mir-6505, hsa-mir-651, hsa-mir-6511a-2, hsa-mir-6516, hsa-mir-658, hsa-mir-659, hsa-mir-661, hsa-mir-670, hsa-mir-6716, hsa-mir-6720, hsa-mir-6724-1,
hsa-mir-6724-2, hsa-mir-6724-3, hsa-mir-6724-4, hsa-mir-6730, hsa-mir-6754, hsa-mir-6756, hsa-mir-6757, hsa-mir-6759, hsa-mir-6760, hsa-mir-6770-2, hsa-mir-6780b, hsa-mir-6788, hsa-mir-6790, hsa-mir-6795, hsa-mir-6805, hsa-mir-6813, hsa-mir-6835, hsa-mir-6837, hsa-mir-6838, hsa-mir-6841, hsa-mir-6842, hsa-mir-6859-2, hsa-mir-6880, hsa-mir-6885, hsa-mir-7-2,
hsa-mir-7112, hsa-mir-7155, hsa-mir-7157, hsa-mir-760, hsa-mir-7705, hsa-mir-7843, hsa-mir-7845, hsa-mir-7846, hsa-mir-7853, hsa-mir-7973-2, hsa-mir-8057, hsa-mir-8065, hsa-mir-8076, hsa-mir-8078, hsa-mir-8082, hsa-mir-887, hsa-mir-9-1, hsa-mir-9-2, hsa-mir-9-3, hsa-mir-938, hsa-mir-9718, hsa-mir-98, hsa-mir-9851, hsa-mir-9899, hsa-mir-9903,
hsa-mir-9983, hsa-mir-9986

Level 2: binding at a promoter supported by high-throughput data (612):
hsa-let-7e, hsa-mir-101-1, hsa-mir-101-2, hsa-mir-103a-1, hsa-mir-107, hsa-mir-10b, hsa-mir-1178, hsa-mir-1180, hsa-mir-1181, hsa-mir-1182, hsa-mir-1183, hsa-mir-1200, hsa-mir-1204, hsa-mir-1226, hsa-mir-1229, hsa-mir-1233-1, hsa-mir-1233-2, hsa-mir-1236, hsa-mir-1238, hsa-mir-1248, hsa-mir-1252, hsa-mir-1255a, hsa-mir-1255b-2, hsa-mir-1258, hsa-mir-125a,
hsa-mir-1266, hsa-mir-1268b, hsa-mir-1271, hsa-mir-1272, hsa-mir-1273a, hsa-mir-1273d, hsa-mir-1273f, hsa-mir-1273g, hsa-mir-1273h, hsa-mir-1276, hsa-mir-1278, hsa-mir-128-1, hsa-mir-1285-1, hsa-mir-1286, hsa-mir-129-1, hsa-mir-1290, hsa-mir-1291, hsa-mir-1293, hsa-mir-1294, hsa-mir-1296, hsa-mir-1301, hsa-mir-1302-11, hsa-mir-1302-4, hsa-mir-1303, hsa-mir-1305,
hsa-mir-1306, hsa-mir-130b, hsa-mir-1322, hsa-mir-1343, hsa-mir-140, hsa-mir-1469, hsa-mir-148a, hsa-mir-149, hsa-mir-151a, hsa-mir-152, hsa-mir-153-2, hsa-mir-1537, hsa-mir-155, hsa-mir-17, hsa-mir-181c, hsa-mir-181d, hsa-mir-182, hsa-mir-1825, hsa-mir-183, hsa-mir-187, hsa-mir-188, hsa-mir-18a, hsa-mir-1908, hsa-mir-1910, hsa-mir-1913,
hsa-mir-1914, hsa-mir-193a, hsa-mir-193b, hsa-mir-198, hsa-mir-19a, hsa-mir-19b-1, hsa-mir-20a, hsa-mir-210, hsa-mir-2110, hsa-mir-2116, hsa-mir-218-1, hsa-mir-2276, hsa-mir-2277, hsa-mir-2278, hsa-mir-23b, hsa-mir-24-1, hsa-mir-2467, hsa-mir-26a-1, hsa-mir-26a-2, hsa-mir-27b, hsa-mir-28, hsa-mir-2861, hsa-mir-2909, hsa-mir-29b-2, hsa-mir-29c,
hsa-mir-301b, hsa-mir-3064, hsa-mir-30a, hsa-mir-30b, hsa-mir-30c-1, hsa-mir-30c-2, hsa-mir-30d, hsa-mir-30e, hsa-mir-31, hsa-mir-3115, hsa-mir-3116-1, hsa-mir-3120, hsa-mir-3121, hsa-mir-3125, hsa-mir-3126, hsa-mir-3127, hsa-mir-3128, hsa-mir-3131, hsa-mir-3132, hsa-mir-3133, hsa-mir-3135a, hsa-mir-3137, hsa-mir-3138, hsa-mir-3139, hsa-mir-3140,
hsa-mir-3146, hsa-mir-3150a, hsa-mir-3151, hsa-mir-3155a, hsa-mir-3157, hsa-mir-3158-1, hsa-mir-3161, hsa-mir-3162, hsa-mir-3163, hsa-mir-3164, hsa-mir-3170, hsa-mir-3173, hsa-mir-3176, hsa-mir-3177, hsa-mir-3179-1, hsa-mir-3179-4, hsa-mir-3181, hsa-mir-3191, hsa-mir-3192, hsa-mir-3194, hsa-mir-3197, hsa-mir-3198-1, hsa-mir-32, hsa-mir-3200, hsa-mir-320a,
hsa-mir-320b-2, hsa-mir-326, hsa-mir-339, hsa-mir-340, hsa-mir-345, hsa-mir-346, hsa-mir-34b, hsa-mir-34c, hsa-mir-3605, hsa-mir-3607, hsa-mir-3609, hsa-mir-3611, hsa-mir-3614, hsa-mir-3615, hsa-mir-3618, hsa-mir-362, hsa-mir-3620, hsa-mir-3621, hsa-mir-3654, hsa-mir-3655, hsa-mir-3657, hsa-mir-3658, hsa-mir-3659, hsa-mir-365a, hsa-mir-365b,
hsa-mir-3662, hsa-mir-3671, hsa-mir-3675, hsa-mir-3677, hsa-mir-3679, hsa-mir-3680-1, hsa-mir-3680-2, hsa-mir-3684, hsa-mir-3688-2, hsa-mir-3691, hsa-mir-3692, hsa-mir-378a, hsa-mir-378d-2, hsa-mir-378e, hsa-mir-378g, hsa-mir-378j, hsa-mir-3916, hsa-mir-3922, hsa-mir-3926-1, hsa-mir-3929, hsa-mir-3935, hsa-mir-3936, hsa-mir-3941, hsa-mir-3942, hsa-mir-3944,
hsa-mir-3960, hsa-mir-3973, hsa-mir-3975, hsa-mir-424, hsa-mir-4254, hsa-mir-4257, hsa-mir-4274, hsa-mir-4281, hsa-mir-4285, hsa-mir-4292, hsa-mir-4295, hsa-mir-4296, hsa-mir-4297, hsa-mir-4306, hsa-mir-4308, hsa-mir-4312, hsa-mir-4315-1, hsa-mir-4315-2, hsa-mir-4317, hsa-mir-4320, hsa-mir-4326, hsa-mir-4329, hsa-mir-4422, hsa-mir-4424, hsa-mir-4434,
hsa-mir-4438, hsa-mir-4439, hsa-mir-4440, hsa-mir-4441, hsa-mir-4447, hsa-mir-4448, hsa-mir-4449, hsa-mir-4451, hsa-mir-4452, hsa-mir-4453, hsa-mir-4458, hsa-mir-4459, hsa-mir-4467, hsa-mir-4469, hsa-mir-4470, hsa-mir-4479, hsa-mir-4480, hsa-mir-4482, hsa-mir-4485, hsa-mir-4499, hsa-mir-449a, hsa-mir-449b, hsa-mir-449c, hsa-mir-4500, hsa-mir-4504,
hsa-mir-450a-1, hsa-mir-450a-2, hsa-mir-450b, hsa-mir-4511, hsa-mir-4515, hsa-mir-4517, hsa-mir-4523, hsa-mir-4525, hsa-mir-4526, hsa-mir-4534, hsa-mir-455, hsa-mir-4632, hsa-mir-4633, hsa-mir-4635, hsa-mir-4637, hsa-mir-4640, hsa-mir-4641, hsa-mir-4642, hsa-mir-4644, hsa-mir-4647, hsa-mir-4648, hsa-mir-4651, hsa-mir-4653, hsa-mir-4654, hsa-mir-4655,
hsa-mir-4657, hsa-mir-4659a, hsa-mir-4663, hsa-mir-4664, hsa-mir-4666a, hsa-mir-4667, hsa-mir-4668, hsa-mir-4671, hsa-mir-4672, hsa-mir-4673, hsa-mir-4676, hsa-mir-4681, hsa-mir-4684, hsa-mir-4685, hsa-mir-4687, hsa-mir-4695, hsa-mir-4696, hsa-mir-4698, hsa-mir-4700, hsa-mir-4701, hsa-mir-4706, hsa-mir-4707, hsa-mir-4709, hsa-mir-4713, hsa-mir-4714,
hsa-mir-4715, hsa-mir-4720, hsa-mir-4721, hsa-mir-4722, hsa-mir-4723, hsa-mir-4724, hsa-mir-4725, hsa-mir-4727, hsa-mir-4729, hsa-mir-4730, hsa-mir-4733, hsa-mir-4741, hsa-mir-4742, hsa-mir-4744, hsa-mir-4747, hsa-mir-4748, hsa-mir-4749, hsa-mir-4753, hsa-mir-4755, hsa-mir-4758, hsa-mir-4762, hsa-mir-4764, hsa-mir-4766, hsa-mir-4771-2, hsa-mir-4774,
hsa-mir-4775, hsa-mir-4777, hsa-mir-4782, hsa-mir-4784, hsa-mir-4785, hsa-mir-4786, hsa-mir-4787, hsa-mir-4795, hsa-mir-4796, hsa-mir-4797, hsa-mir-4798, hsa-mir-4799, hsa-mir-4800, hsa-mir-4803, hsa-mir-488, hsa-mir-489, hsa-mir-491, hsa-mir-5000, hsa-mir-5001, hsa-mir-5003, hsa-mir-5006, hsa-mir-5008, hsa-mir-5009, hsa-mir-500a, hsa-mir-500b,
hsa-mir-501, hsa-mir-5010, hsa-mir-502, hsa-mir-503, hsa-mir-5047, hsa-mir-5090, hsa-mir-5091, hsa-mir-5094, hsa-mir-5095, hsa-mir-5096, hsa-mir-5189, hsa-mir-5190, hsa-mir-5191, hsa-mir-5192, hsa-mir-5194, hsa-mir-532, hsa-mir-542, hsa-mir-544b, hsa-mir-548a-3, hsa-mir-548aa-2, hsa-mir-548ac, hsa-mir-548al, hsa-mir-548am, hsa-mir-548an, hsa-mir-548ao,
hsa-mir-548aq, hsa-mir-548ar, hsa-mir-548as, hsa-mir-548at, hsa-mir-548au, hsa-mir-548aw, hsa-mir-548b, hsa-mir-548bb, hsa-mir-548c, hsa-mir-548d-1, hsa-mir-548h-1, hsa-mir-548h-3, hsa-mir-548j, hsa-mir-548k, hsa-mir-548l, hsa-mir-548n, hsa-mir-548o-2, hsa-mir-548s, hsa-mir-548t, hsa-mir-548w, hsa-mir-550a-1, hsa-mir-550a-2, hsa-mir-550a-3, hsa-mir-551a, hsa-mir-551b,
hsa-mir-553, hsa-mir-554, hsa-mir-555, hsa-mir-556, hsa-mir-5581, hsa-mir-5582, hsa-mir-5585, hsa-mir-5586, hsa-mir-5587, hsa-mir-5588, hsa-mir-559, hsa-mir-562, hsa-mir-564, hsa-mir-566, hsa-mir-567, hsa-mir-5682, hsa-mir-5687, hsa-mir-5688, hsa-mir-569, hsa-mir-5690, hsa-mir-5691, hsa-mir-5706, hsa-mir-571, hsa-mir-574, hsa-mir-575,
hsa-mir-576, hsa-mir-577, hsa-mir-578, hsa-mir-579, hsa-mir-580, hsa-mir-581, hsa-mir-583, hsa-mir-586, hsa-mir-588, hsa-mir-589, hsa-mir-590, hsa-mir-591, hsa-mir-592, hsa-mir-593, hsa-mir-595, hsa-mir-597, hsa-mir-598, hsa-mir-600, hsa-mir-601, hsa-mir-607, hsa-mir-6070, hsa-mir-6075, hsa-mir-6079, hsa-mir-608, hsa-mir-6081,
hsa-mir-6084, hsa-mir-609, hsa-mir-6124, hsa-mir-6125, hsa-mir-6132, hsa-mir-614, hsa-mir-6165, hsa-mir-619, hsa-mir-620, hsa-mir-621, hsa-mir-623, hsa-mir-624, hsa-mir-625, hsa-mir-626, hsa-mir-627, hsa-mir-628, hsa-mir-634, hsa-mir-635, hsa-mir-638, hsa-mir-640, hsa-mir-641, hsa-mir-647, hsa-mir-648, hsa-mir-6502, hsa-mir-6504,
hsa-mir-6508, hsa-mir-6509, hsa-mir-6511a-1, hsa-mir-6511b-1, hsa-mir-6511b-2, hsa-mir-6512, hsa-mir-6513, hsa-mir-6514, hsa-mir-653, hsa-mir-660, hsa-mir-663a, hsa-mir-664a, hsa-mir-671, hsa-mir-6717, hsa-mir-6726, hsa-mir-6727, hsa-mir-6728, hsa-mir-6731, hsa-mir-6733, hsa-mir-6734, hsa-mir-6735, hsa-mir-6736, hsa-mir-6737, hsa-mir-6740, hsa-mir-6742,
hsa-mir-6745, hsa-mir-6746, hsa-mir-6752, hsa-mir-676, hsa-mir-6761, hsa-mir-6765, hsa-mir-6766, hsa-mir-6767, hsa-mir-6768, hsa-mir-6769a, hsa-mir-6770-1, hsa-mir-6770-3, hsa-mir-6772, hsa-mir-6774, hsa-mir-6775, hsa-mir-6778, hsa-mir-6780a, hsa-mir-6784, hsa-mir-6785, hsa-mir-6792, hsa-mir-6793, hsa-mir-6794, hsa-mir-6797, hsa-mir-6800, hsa-mir-6806,
hsa-mir-6808, hsa-mir-6810, hsa-mir-6811, hsa-mir-6812, hsa-mir-6815, hsa-mir-6818, hsa-mir-6820, hsa-mir-6821, hsa-mir-6822, hsa-mir-6824, hsa-mir-6827, hsa-mir-6828, hsa-mir-6829, hsa-mir-6830, hsa-mir-6831, hsa-mir-6836, hsa-mir-6844, hsa-mir-6845, hsa-mir-6848, hsa-mir-6854, hsa-mir-6855, hsa-mir-6858, hsa-mir-6859-1, hsa-mir-6859-3, hsa-mir-6861,
hsa-mir-6862-1, hsa-mir-6862-2, hsa-mir-6864, hsa-mir-6865, hsa-mir-6868, hsa-mir-6869, hsa-mir-6870, hsa-mir-6871, hsa-mir-6874, hsa-mir-6876, hsa-mir-6877, hsa-mir-6879, hsa-mir-6881, hsa-mir-6882, hsa-mir-6888, hsa-mir-6889, hsa-mir-6891, hsa-mir-6893, hsa-mir-7108, hsa-mir-7109, hsa-mir-7110, hsa-mir-7111, hsa-mir-7114, hsa-mir-7150, hsa-mir-7152,
hsa-mir-7161, hsa-mir-744, hsa-mir-762, hsa-mir-7641-2, hsa-mir-765, hsa-mir-7706, hsa-mir-7844, hsa-mir-7854, hsa-mir-7855, hsa-mir-7856, hsa-mir-7974, hsa-mir-7978, hsa-mir-8055, hsa-mir-8064, hsa-mir-8066, hsa-mir-8073, hsa-mir-8075, hsa-mir-8085, hsa-mir-8086, hsa-mir-873, hsa-mir-876, hsa-mir-921, hsa-mir-922, hsa-mir-92a-1, hsa-mir-92b,
hsa-mir-933, hsa-mir-937, hsa-mir-940, hsa-mir-941-1, hsa-mir-941-2, hsa-mir-941-3, hsa-mir-941-4, hsa-mir-941-5, hsa-mir-943, hsa-mir-95, hsa-mir-96, hsa-mir-99b

Transcription factor: KDM4A (lysine demethylase 4A)
